Bardet-Biedl syndrome 18
Homo sapiens, Alliance of Genome Resources disease annotations

A Bardet-Biedl syndrome that has material basis in homozygous mutation in the BBIP1 gene on chromosome 10q25.

Identifier: DOID:0110140
Synonyms: BBS18
Parent terms: is a Bardet-Biedl syndrome
Evidence codes: IAGP association of genotype and phenotype; IEA electronic annotation

Associated genes (1):
- BBIP1 (BBSome interacting protein 1): implicated via orthology, IEA based on Bbip1 (Mmu) | implicated, IAGP
